nucleotide-excision repair
Canis lupus familiaris, Gene Ontology annotations

A DNA repair process in which a small region of the strand surrounding the damage is removed from the DNA helix as an oligonucleotide. The small gap left in the DNA helix is filled in by the sequential action of DNA polymerase and DNA ligase. Nucleotide excision repair recognizes a wide range of substrates, including damage caused by UV irradiation (pyrimidine dimers and 6-4 photoproducts) and chemicals (intrastrand cross-links and bulky adducts).

Identifier: GO:0006289
Synonyms: NER; pyrimidine-dimer repair, DNA damage excision
Parent terms: is a DNA repair
Child terms with annotated genes: nucleotide-excision repair, DNA damage recognition (1); transcription-coupled nucleotide-excision repair (6); nucleotide-excision repair, preincision complex assembly (1); nucleotide-excision repair, DNA gap filling (4); nucleotide-excision repair involved in interstrand cross-link repair (2)
Aspect: biological process
Evidence codes: IBA biological aspect of ancestor; IEA electronic annotation; ISS sequence or structural similarity

Genes annotated directly (4):
- A0A8I3NMZ8: involved in, IBA
- BIVM (basic, immunoglobulin-like variable motif containing): involved in, IBA
- CETN2 (centrin 2): involved in, IBA
- TP53 (tumor protein p53): involved in, ISS

Genes annotated directly: involved in, IEA (15):
- POLL (DNA polymerase lambda)
- XPA (XPA, DNA damage recognition and repair factor)
- LOC119877459 (checkpoint protein HUS1)
- MNAT1 (MNAT1 component of CDK activating kinase)
- SLX4 (SLX4 structure-specific endonuclease subunit)
- GTF2H5 (general transcription factor IIH subunit 5)
- RAD23A (RAD23 homolog A, nucleotide excision repair protein)
- ERCC3 (ERCC excision repair 3, TFIIH core complex helicase subunit)
- OGG1 (8-oxoguanine DNA glycosylase)
- ERCC2 (ERCC excision repair 2, TFIIH core complex helicase subunit)
- FANCC (FA complementation group C)
- DDB2 (damage specific DNA binding protein 2)
- RPA2 (replication protein A2)
- RAD23B (RAD23 homolog B, nucleotide excision repair protein)
- HUS1 (HUS1 checkpoint clamp component)

Genes annotated directly: involved in, IBA; IEA (6):
A0A8I3NG29, RPA3, BRIP1, ERCC1, NTHL1, A0A8I3NBB6

Genes annotated directly: involved in, IEA; IBA (6):
- ERCC5 (ERCC excision repair 5, endonuclease)
- GTF2H1 (general transcription factor IIH subunit 1)
- GTF2H3 (general transcription factor IIH subunit 3)
- GTF2H4 (general transcription factor IIH subunit 4)
- LOC478089 (general transcription factor IIH subunit 2)
- XPC (XPC complex subunit, DNA damage recognition and repair factor)

Further genes annotated to more specific terms (11):
ELOF1, POLD3, ERCC4, UVSSA, POLK, POLE, POLR2I, ERCC6, XAB2, LIG4, ERCC8
